Organism: Mus musculus
Source: Gene Ontology annotations
Aspect: molecular function
Evidence codes: IDA direct assay

Genes annotated directly (1):
- Srr: enables, IDA PMID:15536068

GO term: threonine racemase activity
Catalysis of the reaction: L-threonine = D-threonine.
Identifier: GO:0018114
Parent terms: is a amino-acid racemase activity
